PMC8863882-41419 2022 4627 MOESM8 ESM.xlsx-S-table8-up FaDu DDP Vs FaDu-gene Id
Homo sapiens, Enrichr library Rummagene signatures

Study: PMC8863882
Set type: gene sets mined from supplementary tables of open-access papers
Resource: https://rummagene.com/

Labelled up (271):
A1CF, ACOT7, ACTRT2, ADIPOR1, ADORA1, AGBL4, AJAP1, ARHGEF16, ARL8A, ASAH2, ASPN, ATPAF1, ATXN7L1, AUH, B3GALT1, BARX1, BCAP29, BEND5, BICD2, BTF3L4, CAMTA1, CARD19, CBLL1, CBLL2, CCDC27,
CCDC71L, CDHR3, CDK11A, CDK11B, CDK20, CDKN2C, CENPP, CEP104, CERS6, CFAP74, CHD5, CISD1, CKS2, CMPK1, COBLL1, COG5, CSRNP3, CSTF2T, CYB5R1, CYP4A11, CYP4A22, CYP4B1, CYP4X1, DFFB, DIRAS2,
DKK1, DLD, DMBX1, DMRTA2, DNAJB9, DNAJC11, DNAJC2, DPP4, DUS4L, ECM2, EFCAB10, EFCAB14, ELAVL4, ENO1, EPS15, ERRFI1, ESPN, FAAH, FAAP20, FAF1, FAM120A, FAP, FGD3, FIGN, FOXD2,
FOXE3, GABRD, GADD45G, GALNT3, GCA, GCG, GNB1, GPR153, GPR22, GPR37L1, GRB14, HBP1, HES2, HES3, HES5, IARS1, ICMT, IFIH1, IPMK, IPPK, ITGB6, KCNAB2, KCNH7, KDM5B, KLHL12,
KLHL21, KMT2E, KNCN, KRABD5, KTI12, LAMB1, LGR6, LHFPL3, LRRC41, LRRC47, LURAP1, MAST2, MBL2, MEGF6, MIB2, MKNK1, MMEL1, MMP23B, MOB3C, MORN1, MYOG, NADK, NAMPT, NFIL3, NINJ1,
NOL8, NOL9, NPHP4, NRCAM, NRDC, NSUN4, NUTM2A, NUTM2B, NUTM2D, NUTM2E, NUTM2F, NUTM2G, NXNL2, OGN, OMD, ORC5, OSBPL9, PANK4, PARG, PARK7, PCDH15, PDZK1IP1, PER3, PEX10, PHF13,
PHF2, PIK3CG, PIK3R3, PLA2R1, PLCH2, PLEKHG5, PMPCB, PNPLA8, POMGNT1, PPFIA4, PPP1R12B, PRDM16, PRKAR2B, PRKCZ, PRKG1, PRXL2B, PSMC2, PSMD14, PTPDC1, PTPN7, PUS7, RAB3B, RABIF, RAD54L, RBMS1,
RELN, RER1, RERE, RINT1, RNF11, RNF207, ROR2, RPL22, S1PR3, SCN1A, SCN2A, SCN3A, SCN7A, SCN9A, SECISBP2, SEMA4D, SGMS1, SHC3, SKI, SLC26A3, SLC26A4, SLC26A5, SLC35E2A, SLC35E2B, SLC38A11,
SLC45A1, SLC4A10, SLC5A9, SLC71A2, SMIM1, SPATA31E1, SPATA6, SPIN1, SPTLC1, SRPK2, STIL, STK39, SUSD3, SYK, SYPL1, SYT2, TAL1, TANK, TAS1R1, TBR1, TEX38, TFAM, THAP3, TIMM23, TIMM23B,
TMEM183A, TMEM183BP, TMEM52, TNFRSF14, TNFRSF25, TNFRSF9, TP73, TPRG1L, TRABD2B, TSPAN1, TTC21B, TTC34, TTC39A, TXNDC12, UBE2D1, UBE2T, UQCRH, UQCRHL, UTS2, VAMP3, WASHC2A, WASHC2C, WNK2, WRAP73, XIRP2,
ZBTB48, ZNF107, ZNF117, ZNF169, ZNF208, ZNF490, ZNF493, ZNF595, ZNF600, ZNF708, ZNF716, ZNF718, ZNF726, ZNF728, ZNF729, ZNF732, ZNF880, ZNF90, ZNF91, ZNF99, ZWINT
